Organism: Aspergillus nidulans FGSC A4
Source: Gene Ontology annotations
Aspect: molecular function
Evidence codes: IBA biological aspect of ancestor; IEA electronic annotation

Genes annotated directly (2):
- nctA (negative cofactor 2 transcription regulator complex subunit BUR6): enables, IBA
- nctB (negative cofactor 2 transcription regulator complex subunit NCB2): enables, IEA

Further genes annotated to more specific terms (4):
- ANIA_00816 (transcription initiation factor IIA large subunit)
- ANIA_05921 (uncharacterized protein)
- ANIA_10501 (TFIIB-type zinc finger domain-containing protein)
- toa2

GO term: core promoter sequence-specific DNA binding
Binding to a sequence of DNA that is part of a core promoter region. The core promoter is composed of the transcription start site and binding sites for the RNA polymerase and the basal transcription machinery. The transcribed region might be described as a gene, cistron, or operon.
Identifier: GO:0001046
Parent terms: is a transcription cis-regulatory region binding
Child terms with annotated genes: RNA polymerase II core promoter sequence-specific DNA binding (2); RNA polymerase I core promoter sequence-specific DNA binding (2)
